SOX4 (SRY-box transcription factor 4)
Homo sapiens, ChEA3 tissue library, breast

Content: genes co-expressed with the factor in samples of this tissue

Co-expressed genes (300):
MEX3A FOXC1 ZNF579 MEX3D FBRSL1 ATRX MARCKSL1 ZSWIM4 MCRIP1 ANKRD11 DUS1L EHMT2 KNOP1 B4GALNT3 BRD4 PPIG COL27A1 AKAP9 SBK1 ARID4B SMARCA4 HES4 MLXIP ARHGEF19 PHIP
SCRIB EPHB3 CTXN1 ZNF292 USP42 GOLGA4 GRAMD1A BAZ2B NINL VWA1 WNK2 ARVCF NFIB ZNF358 ARHGEF10L CEP131 FAM89B ANKRD36C BOD1L1 DYNC2I1 NBPF14 PNISR PHF14 ZMIZ2 NBPF20
TCF7L1 FBXO46 ZBTB7A ANKRD36B BICDL2 SLC12A7 FAAP100 ANKRD36 AGAP3 CADM4 SMO C1orf159 B4GALNT4 LZTS2 MYO6 EN1 LRP3 PRRC2C MPHOSPH8 DNMT3A PMEPA1 ANKRD26 VGLL4 RSBN1L NFIC
ZC3H13 IRF2BPL MROH1 NCOR1 CASP8AP2 HAPLN3 FBXL19 CHTF18 HIP1R TYMP RB1CC1 TTC3 MIB2 AHDC1 CPSF1 RFNG ELOBP4 SCAPER KIFC2 BRD3 SRRM1 TTYH3 KCTD13 GCC2 LRRCC1
PPP1R16A KMT2B KDM5A SPPL2B PKD1P6 ETV6 MGRN1 NBPF19 ADCK5 ZNF827 IGSF9 TCF25 PACS2 CAPN15 NEMF SAMD4B PODXL2 DTNB DMPK ANKRD13D ACAP3 CSPP1 DDX11 PLPP2 SFSWAP
ELF3 FAM133CP SRPK2 GOLGB1 MIIP TCF3 PPP1R37 FAHD2CP ZNF469 PPP1R9A CDC42BPG SCUBE3 HGS COL18A1 FAHD2A CITED4 SSBP3 BRD10 BPTF TAF1C SPDYE10 KMT2E ATP6V1C2 PELP1 AC093838.4
CALML5 ZNF205 ISYNA1 ZNF865 ATN1 TEAD2 LRRC45 ZNF618 SH3BP2 ATAD3B HEY2 PICK1 STK38L FOXP4 SORBS2 TNK2 UPF2 SAMD1 AP3D1 CSNK1G2 PABPN1 STK25 PRR36 NKTR CHD2
PPP6R2 UPK3BL1 DHX34 ZNF121 AFDN MAP3K10 ANO8 ARHGAP8 SLC38A10 RBM25 MAU2 RAD54L2 OFD1 RSF1 ZKSCAN1 SRSF11 C8orf82 ARHGAP39 HAUS5 MORC2 RBBP8NL FUZ PLXNB3 KCNK6 SF3A2
RHPN1 ZNF316 FZD9 CC2D1A CAPN10 MARK4 RAB11FIP3 GABRP ZFTRAF1 RTF1 CTBP1 MYH14 IER5L HEBP2 AC093162.3 CHD7 RP11-43P8.2 C1orf35 PLEKHA4 HOOK3 DNASE1 ARSD ZNF213 NCOR2 ZNF276
MAGI1 TNRC18 BICRA CLIP1 LPP HOOK2 KIAA2013 AHI1 PKD1 PRP4K ATG4B SH2B2 GGA1 SLC19A1 IL34 SURF6 SLC35E2B TFAP2A RP11-231C14.4 UPF3A NPIPA1 FZR1 SPTBN2 PIAS4 NPIPB3
PGM2L1 SPDYE3 ARHGAP33 SNAPC4 TECPR1 MTSS2 CLASRP ZNF444 EVPL NFATC2IP SOX9 CHDH PAK4 SLTM PLXNB1 ZNF236 SEMA6C CDK11B SULT1A3 RP1-308E4.1 BTBD2 ATP13A1 DGKZ CWF19L2 C21orf58
MAP2K7 TRIM56 MAST2 LRRFIP1P1 REPIN1 GAA STK11 ID4 ABHD17A FRMD8 RCOR2 CIMAP1B GPSM1 EPPK1 MAGED4B TMEM63A RPS15AP10 PWWP2B SIX5 VARS2 LSR RPS6KA6 EFNA5 INTS1 KAZN
